CLDN23 (Homo sapiens): relations recorded in MSigDB transcription factor motif sets

CLDN23 has its expression controlled by FOXL1; MEF2A; TBP.